Organism: Homo sapiens
Source: Enrichr library MAGMA Drugs and Diseases
Set type: genes mapped to variants associated with a trait
Resource: https://github.com/nybell/drugsets/tree/main/DATA/GENESETS

Genes (10):
- ACE (angiotensin I converting enzyme)
- SLC12A1 (solute carrier family 12 member 1)
- ADD1 (adducin 1)
- CYP3A4 (cytochrome P450 family 3 subfamily A member 4)
- GNB3 (G protein subunit beta 3)
- CYP2D6 (cytochrome P450 family 2 subfamily D member 6 (gene/pseudogene))
- CYP1A2 (cytochrome P450 family 1 subfamily A member 2)
- CYP2C9 (cytochrome P450 family 2 subfamily C member 9)
- SLC12A3 (solute carrier family 12 member 3)
- CYP2C19 (cytochrome P450 family 2 subfamily C member 19)

Set: Torasemide
